# LINC00173 (long independently transcribed non-coding RNA 173)

Organism: Homo sapiens
Source: LncTarD

Positively regulated targets (5):
- FBXW7 (F-box and WD repeat domain containing 7): Cervical cancer, ceRNA(miR-182-5p), cell proliferation(-);cell invasion(-); PMID 32402537
- RAB14 (RAB14, member RAS oncogene family): Hepatocellular carcinoma, ceRNA(miR-641), chemoresistance(+);prognosis; PMID 33777195
- EPHA3 (EPH receptor A3): Small cell lung cancer, ceRNA(miR-218), chemoresistance(+);cell proliferation(+);cell migration(+);cell invasion(+);cell growth(+); PMID 31477834
- NDRG1 (N-myc downstream regulated 1): Small cell lung cancer, chemoresistance(+);WNT/beta-catenin signaling pathway(+)cell proliferation(+);cell migration(+);cell invasion(+);tumor growth(+); PMID 31477834
- GSKIP (GSK3B interacting protein): Small cell lung cancer, ceRNA(miR-218), chemoresistance(+);WNT/beta-catenin signaling pathway(+);cell proliferation(+);cell migration(+);cell invasion(+);cell growth(+); PMID 31477834

Negatively regulated targets (1):
- miR-490-3p: Triple-negative breast cancer, sponge, cancer progression(+); PMID 32058222
